# peroxisome biogenesis disorder 4B

Organism: Saccharomyces cerevisiae S288C
Source: Alliance of Genome Resources disease annotations
Evidence codes: IEA electronic annotation

A peroxisomal biogenesis disorder that is characterized by the overlapping phenotypes of neonatal adrenoleukodystrophy and infantile Refsum disease and that has material basis in homozygous or compound heterozygous mutation in the PEX6 gene on chromosome 6p21.1, or overexpression of a heterozygous mutation in PEX6 due to allelic expression imbalance resulting from a polymorphism on the mutant allele in the PEX6 3-prime UTR.

Associated genes (1):
- PEX6 (AAA family ATPase peroxin 6): implicated via orthology, IEA based on PEX6 (Hsa)

Identifier: DOID:0081433
Synonyms: PBD4B; SCABD1; spinocerebellar ataxia with blindness and deafness 1
Parent terms: is a autosomal dominant disease; is a autosomal recessive disease; is a peroxisomal biogenesis disorder
